Organism: Rattus norvegicus
Source: Gene Ontology annotations
Aspect: biological process
Evidence codes: IEA electronic annotation; IMP mutant phenotype; ISO sequence orthology; ISS sequence or structural similarity

Genes annotated directly (7):
- Got1 (glutamic-oxaloacetic transaminase 1): involved in, IMP PMID:29215467
- Hsh2d (hematopoietic SH2 domain containing): acts upstream of or within, ISO
- Ngfr (nerve growth factor receptor): involved in, IMP PMID:19457114
- Src (SRC proto-oncogene, non-receptor tyrosine kinase): involved in, ISO
- Rbfox2 (RNA binding fox-1 homolog 2): involved in, IMP PMID:34731606
- Bok (BCL2 family apoptosis regulator BOK): involved in, IEA; ISO
- Alb (albumin): involved in, ISS; ISO

GO term: negative regulation of mitochondrial depolarization
Any process that stops, prevents, or reduces the frequency, rate or extent of the change in the membrane potential of the mitochondria from negative to positive.
Identifier: GO:0051902
Synonyms: down regulation of mitochondrial depolarization; down-regulation of mitochondrial depolarization; downregulation of mitochondrial depolarization
Parent terms: is a regulation of mitochondrial depolarization; is a negative regulation of membrane depolarization
Regulates: negatively regulates mitochondrial depolarization
